LIMK2 (LIM domain kinase 2)
Homo sapiens, KEA3, GTEx.coexp library

Content: genes co-expressed with the kinase across GTEx samples

Co-expressed genes (300):
ABHD5, ADAM8, ADGRE1, ADGRE2, ADGRE3, ADGRG3, AGTRAP, ALOX5, ALOX5AP, ALPK1, ALPL, ANKRD13D, AOAH, AP5B1, APBB1IP, APOBEC3A, APOBR, AQP9, ARHGAP25, ARHGAP27, ARHGAP27P1-BPTFP1-KPNA2P3, ARHGAP30, ARHGAP9, ARHGDIB, ARL11,
ARMC7, ARRB2, ASCL2, ATG16L2, B3GNT8, BAZ1A, BIN2, BST1, C16orf54, C19orf38, C3orf86P, C5AR2, CAPG, CASP1, CASP2, CASP4, CASP5, CASP8, CCNJL, CCR1, CD300C, CD300LF, CD53, CDA, CDC42SE1,
CEACAM3, CFP, CHIC2, CIDEB, CLEC4A, CLEC7A, CLIC1, CMTM6, COP1, CPPED1, CR1, CRLF3, CSF2RA, CSF2RB, CSF3R, CST7, CTDP1, CXCR1, CXCR2, CYBC1, CYTH4, DEDD2, DEF6, DHRS13, DHX34,
DOK3, E2F2, EFHD2, ELF4, EMB, EVI2B, FAM157A, FCAR, FCER1G, FCGR1A, FCGR1BP, FCGR2A, FFAR2, FGD3, FGR, FKBP15, FMNL1, FPR1, FPR2, FRAT1, FRAT2, FUT7, FYB1, GAPT, GK,
GLT1D1, GMIP, GNB2, GP1BA, GPR132, GPR141, GPSM3, GRAP2, GRK6, H2BC4, H3-3A, HAUS4, HBA2, HBB, HCAR2, HCG27, HCK, HLA-B, HLA-C, HLA-E, HPSE, HRH2, ICAM3, IFITM2, IFNGR2,
IGSF6, IL10RB, IL17RA, IL18RAP, IRAK4, ITGAM, ITGAX, ITGB2, JAK3, JAML, KCNE3, KCNJ15, LAPTM5, LCP1, LCP2, LILRA1, LILRA2, LILRA5, LILRA6, LILRB2, LILRB3, LINC00528, LINC00937, LINC01270, LINC02649,
LINC02908, LIPN, LITAF, LPAR2, LRRC25, LST1, LTB4R, LUCAT1, LYN, MAP3K1, MAPK14, MARK2, MCTP2, MEFV, MPIG6B, MPZL3, MTMR3, MXD1, MXD3, MYD88, MYO1F, N4BP1, NAIP, NBEAL2, NCF2,
NCF4, NCR1, NDOR1, NFE2, NLRP12, NOD2, NPL, NUMB, OSCAR, OSTF1, PADI4, PEAK3, PELATON, PGD, PGS1, PIK3CG, PIK3R5, PILRA, PLBD1, PLXNC1, PPP4C, PRAM1, PRKCD, PRKD2, PROK2,
PSD4, PSTPIP1, PTAFR, PTPRC, PTPRJ, PYCARD, PYGL, QTGAL, R3HDM4, RAB24, RAB3D, RAB43, RASGRP4, REM2, RGL4, RGS18, RGS19, RHBDF2, RHOG, RIPK3, RIPOR2, RIT1, RNASEK, RNF135, RNF149,
RNF24, RPS6KA1, S100A11, S100A9, S100Z, S1PR4, SECTM1, SELL, SELPLG, SEMA4A, SH3BP1, SH3BP2, SHKBP1, SIGLEC14, SIGLEC5, SIGLEC7, SIGLEC9, SIRPB1, SIRPB2, SIRT7, SLA, SLC12A9, SLC22A4, SLC9A8, SNORD89,
SNX20, SPI1, SRPK1, ST20, STK17B, STX10, STX11, STX3, STXBP2, SYK, TAGAP, TALDO1, TBC1D2, TBXAS1, TEPSIN, TET2, THEMIS2, TLE3, TLR1, TLR2, TLR5, TLR8, TMEM154, TMEM71, TNFRSF10C,
TNFSF13B, TNFSF8, TRAPPC14, TREM1, TREML2, TREML3P, TRIM25, TSEN34, TSPO, TYROBP, UBALD2, UNC13D, USP15, VAV1, VNN3P, VSIR, WAS, XKR8, XPO6, YIPF1, ZDHHC18, ZNF276, ZNF394, ZNF467, ZNF586
